Organism: Rattus norvegicus
Source: Rat Genome Database disease ontology annotations
Evidence codes: ISO sequence orthology

Genes annotated directly (5):
- RT1-CE13 (RT1 class I, locus CE13): ISO PMID:9756436
- Il6 (interleukin 6): ISO PMID:22025890 | susceptibility, ISO PMID:22025890
- Il10 (interleukin 10): ISO PMID:20720222
- Tnf (tumor necrosis factor): ISO PMID:19585364; ISO PMID:20720222; ISO PMID:21394064 | disease progression, ISO PMID:21849807 | severity, ISO PMID:21139707
- Il1b (interleukin 1 beta): ISO PMID:19585364

Disease: Eales Disease
Identifier: DOID:9004932
Synonyms: Idiopathic obliterative vasculopathy; Idiopathic recurrent vitreal hemorrhage
Parent terms: is a retinal vasculitis; is a Neovascularization, Pathologic
